# sensory peripheral neuropathy

Organism: Rattus norvegicus
Source: Alliance of Genome Resources disease annotations
Evidence codes: IEA electronic annotation; IEP expression pattern

A neuropathy that involves damage to sensory nerves of the peripheral nervous system.

Associated genes (7):
- Bace1 (beta-secretase 1): marker, IEP PMID:28012171
- Cct5 (chaperonin containing TCP1 subunit 5): implicated via orthology, IEA based on CCT5 (Dme)
- Cct7 (chaperonin containing TCP1 subunit 7): implicated via orthology, IEA based on CCT7 (Dme)
- Hars1 (histidyl-tRNA synthetase 1): implicated via orthology, IEA based on hars-1 (Cel)
- Hars2 (histidyl-tRNA synthetase 2, mitochondrial): implicated via orthology, IEA based on hars-1 (Cel)
- Mir15b (microRNA 15b): marker, IEP PMID:28012171
- Zmat2 (zinc finger, matrin type 2): implicated via orthology, IEA based on hars-1 (Cel)

Identifier: DOID:2491
Synonyms: sensory neuropathy
Parent terms: is a polyneuropathy; is a neuropathy
